Negative Regulation of Cell Adhesion (GO:0007162)
Homo sapiens, Enrichr library GO Biological Process 2026

Set type: genes annotated to a Gene Ontology biological process
Resource: http://www.geneontology.org/

Genes (71):
- ACER2 (alkaline ceramidase 2)
- ACVRL1 (activin A receptor like type 1)
- ADAM10 (ADAM metallopeptidase domain 10)
- ADAM22 (ADAM metallopeptidase domain 22)
- ADAMDEC1 (ADAM like decysin 1)
- ANGPT1 (angiopoietin 1)
- ARHGDIG (Rho GDP dissociation inhibitor gamma)
- B4GALNT2 (beta-1,4-N-acetyl-galactosaminyltransferase 2 (SID blood group))
- CBLL1 (Cbl proto-oncogene like 1)
- CD164 (CD164 molecule)
- CDH1 (cadherin 1)
- CDH13 (cadherin 13)
- CORO2B (coronin 2B)
- CX3CL1 (C-X3-C motif chemokine ligand 1)
- CYP1B1 (cytochrome P450 family 1 subfamily B member 1)
- DACT2 (dishevelled binding antagonist of beta catenin 2)
- DEFB118 (defensin beta 118)
- DMTN (dematin actin binding protein)
- DSCAM (DS cell adhesion molecule)
- DUSP1 (dual specificity phosphatase 1)
- EFNA1 (ephrin A1)
- EPHA2 (EPH receptor A2)
- EPHA4 (EPH receptor A4)
- EPHB2 (EPH receptor B2)
- ERBB3 (erb-b2 receptor tyrosine kinase 3)
- FBLN1 (fibulin 1)
- FZD4 (frizzled class receptor 4)
- FZD7 (frizzled class receptor 7)
- GCNT2 (glucosaminyl (N-acetyl) transferase 2 (I blood group))
- GTPBP4 (GTP binding protein 4)
- HRG (histidine rich glycoprotein)
- ITGB1BP1 (integrin subunit beta 1 binding protein 1)
- JAG1 (jagged canonical Notch ligand 1)
- JAM3 (junctional adhesion molecule 3)
- KNG1 (kininogen 1)
- LPXN (leupaxin)
- MDK (midkine)
- MIA3 (MIA SH3 domain ER export factor 3)
- MUC1 (mucin 1, cell surface associated)
- MUC21 (mucin 21, cell surface associated)
- NEXMIF (neurite extension and migration factor)
- NF2 (NF2, moesin-ezrin-radixin like (MERLIN) tumor suppressor)
- NOTCH1 (notch receptor 1)
- PDE3B (phosphodiesterase 3B)
- PLG (plasminogen)
- PLXNB1 (plexin B1)
- PLXNB2 (plexin B2)
- PLXNB3 (plexin B3)
- PLXNC1 (plexin C1)
- PLXND1 (plexin D1)
- PODXL (podocalyxin like)
- PTK2 (protein tyrosine kinase 2)
- PTPN11 (protein tyrosine phosphatase non-receptor type 11)
- PTPRC (protein tyrosine phosphatase receptor type C)
- PTPRO (protein tyrosine phosphatase receptor type O)
- RASA1 (RAS p21 protein activator 1)
- RHOA (ras homolog family member A)
- RIPOR2 (RHO family interacting cell polarization regulator 2)
- RND1 (Rho family GTPase 1)
- SEMA4D (semaphorin 4D)
- SEMA5A (semaphorin 5A)
- SEMA6A (semaphorin 6A)
- SERPINE1 (serpin family E member 1)
- SIPA1 (signal-induced proliferation-associated 1)
- SNAI2 (snail family transcriptional repressor 2)
- SPINT2 (serine peptidase inhibitor, Kunitz type 2)
- SPN (sialophorin)
- SPOCK1 (SPARC (osteonectin), cwcv and kazal like domains proteoglycan 1)
- TBCD (tubulin folding cofactor D)
- TGFBI (transforming growth factor beta induced)
- WNT1 (Wnt family member 1)
